Organism: Mus musculus
Source: Mouse Genome Informatics, Mammalian Phenotype annotations of single-gene genotypes

Genes whose perturbation gives this phenotype (65):
- Nedd4 (neural precursor cell expressed, developmentally down-regulated 4): Nedd4<Gt(XA209)Byg>/Nedd4<Gt(XA209)Byg> PMID:24080509
- Chtop (chromatin target of PRMT1): Chtop<tm1a(EUCOMM)Wtsi>/Chtop<tm1a(EUCOMM)Wtsi>
- Nisch (nischarin): Nisch<tm1b(EUCOMM)Hmgu>/Nisch<tm1b(EUCOMM)Hmgu>
- Rbbp7 (retinoblastoma binding protein 7, chromatin remodeling factor): Rbbp7<tm1a(EUCOMM)Wtsi>/Y
- Ide (insulin degrading enzyme): Ide<tm1a(EUCOMM)Wtsi>/Ide<tm1a(EUCOMM)Wtsi>
- Daam2 (dishevelled associated activator of morphogenesis 2): Daam2<tm1a(KOMP)Wtsi>/Daam2<tm1a(KOMP)Wtsi>; Daam2<tm1b(KOMP)Wtsi>/Daam2<tm1b(KOMP)Wtsi>
- Cbfb (core binding factor beta): Cbfb<tm2.1Spe>/Cbfb<tm2.1Spe> PMID:16940420; Cbfb<tm1Spe>/Cbfb<tm2.1Spe> PMID:16940420
- Fam20c (FAM20C, golgi associated secretory pathway kinase): Fam20c<tm1Lex>/Fam20c<tm1Lex> PMID:22732358
- Insig1 (insulin induced gene 1): Insig1<em1(IMPC)Ccpcz>/Insig1<em1(IMPC)Ccpcz>
- Lyn (Lyn proto-oncogene, Src family tyrosine kinase): Lyn<tm1b(EUCOMM)Hmgu>/Lyn<tm1b(EUCOMM)Hmgu>
- Tcof1 (treacle ribosome biogenesis factor 1): Tcof1<tm1Mjd>/Tcof1<+> PMID:16938878
- Ift57 (intraflagellar transport 57): Ift57<tm1Dwni>/Ift57<tm1Dwni> PMID:17027958; Ift57<tm2Dwni>/Ift57<tm2Dwni> PMID:17027958
- Far (first arch): Far/Far PMID:7440954
- Rpgrip1l (Rpgrip1-like): Rpgrip1l<tm1Urt>/Rpgrip1l<tm1Urt> PMID:17553904; Rpgrip1l<tm1a(EUCOMM)Wtsi>/Rpgrip1l<tm1a(EUCOMM)Wtsi>
- Atpaf2 (ATP synthase mitochondrial F1 complex assembly factor 2): Atpaf2<tm1a(KOMP)Wtsi>/Atpaf2<+>
- Tmem107 (transmembrane protein 107): Tmem107<tm1Lex>/Tmem107<tm1Lex> PMID:28954202
- Ift140 (intraflagellar transport 140): Ift140<cauli>/Ift140<cauli> PMID:24009529
- Chd1 (chromodomain helicase DNA binding protein 1): Chd1<tm1b(KOMP)Wtsi>/Chd1<+>
- Hipk2 (homeodomain interacting protein kinase 2): Hipk2<tm2b(EUCOMM)Hmgu>/Hipk2<tm2b(EUCOMM)Hmgu>
- Tfap2a (transcription factor AP-2, alpha): Tfap2a<tm1Will>/Tfap2a<tm2.1Will> PMID:25381013
- Cask (calcium/calmodulin dependent serine protein kinase): Cask<Tg(Bnlf1)1Wln>/Cask<Tg(Bnlf1)1Wln> PMID:8494785; Cask<Tg(Bnlf1)1Wln>/Y PMID:8494785
- Vax1 (ventral anterior homeobox 1): Vax1<tm1Pgr>/Vax1<tm1Pgr> PMID:28771384
- Sp8 (trans-acting transcription factor 8): Sp8<tm1Smb>/Sp8<tm1Smb> PMID:23872235
- Ryk (receptor-like tyrosine kinase): Ryk<tm1Stac>/Ryk<tm1Stac> PMID:10932185
- Col1a1 (collagen, type I, alpha 1): Col1a1<tm1.1Jcm>/Col1a1<+> PMID:10608859
- Ltbp3 (latent transforming growth factor beta binding protein 3): Ltbp3<em1(IMPC)Ccpcz>/Ltbp3<em1(IMPC)Ccpcz>
- Foxi3 (forkhead box I3): Foxi3<tm1.2Akg>/Foxi3<tm1.2Akg> PMID:24650709
- B9d2 (B9 protein domain 2): B9d2<tm1a(EUCOMM)Wtsi>/B9d2<tm1a(EUCOMM)Wtsi>
- Wdr19 (WD repeat domain 19): Wdr19<twto>/Wdr19<twto> PMID:22228095
- E330023G01Rik (RIKEN cDNA E330023G01 gene): E330023G01Rik<Tn(pb-Act-RFP)1.1Zhu>/E330023G01Rik<Tn(pb-Act-RFP)1.1Zhu> PMID:24565867
- Ror2 (receptor tyrosine kinase-like orphan receptor 2): Ror2<tm1Ymi>/Ror2<tm1Ymi> PMID:14745966
- Gsc (goosecoid homeobox): Gsc<tm1Bhr>/Gsc<tm1Bhr> PMID:7555726
- Smoc1 (SPARC related modular calcium binding 1): Smoc1<tm1b(EUCOMM)Wtsi>/Smoc1<tm1b(EUCOMM)Wtsi>; Smoc1<tm1b(EUCOMM)Wtsi>/Smoc1<+>
- Abhd5 (abhydrolase domain containing 5): Abhd5<tm1a(KOMP)Wtsi>/Abhd5<tm1a(KOMP)Wtsi>
- Gli3 (GLI-Kruppel family member GLI3): Gli3<Xt-J>/Gli3<Xt-J> PMID:9006072; Gli3<Xt>/Gli3<Xt> PMID:6049666
- Dlx2 (distal-less homeobox 2): Dlx2<tm1Jlr>/Dlx2<tm1Jlr> PMID:7590232
- Sirt1 (sirtuin 1): Sirt1<tm1b(EUCOMM)Wtsi>/Sirt1<tm1b(EUCOMM)Wtsi>
- Ostm1 (osteopetrosis associated transmembrane protein 1): Ostm1<om>/Ostm1<om> PMID:23160729
- Shh (sonic hedgehog signaling molecule): Shh<Dsh>/Shh<+> PMID:8270769
- Cyb561 (cytochrome b-561): Cyb561<tm1b(EUCOMM)Wtsi>/Cyb561<tm1b(EUCOMM)Wtsi>
- Dlx5 (distal-less homeobox 5): Dlx5<tm1Jlr>/Dlx5<tm1Jlr> PMID:10433912; Dlx5/Dlx6<tm1Levi>/Dlx5/Dlx6<tm1Levi> PMID:12434331
- Fgfr3 (fibroblast growth factor receptor 3): Fgfr3<tm2Wei>/Fgfr3<+> PMID:10200283
- Ccnd1 (cyclin D1): Ccnd1<tm1Dsn>/Ccnd1<tm1Dsn> PMID:7557388
- Slc38a10 (solute carrier family 38, member 10): Slc38a10<tm1a(EUCOMM)Wtsi>/Slc38a10<tm1a(EUCOMM)Wtsi>
- Ttc28 (tetratricopeptide repeat domain 28): Ttc28<tm1b(EUCOMM)Hmgu>/Ttc28<tm1b(EUCOMM)Hmgu>
- Dcaf15 (DDB1 and CUL4 associated factor 15): Dcaf15<tm1a(EUCOMM)Hmgu>/Dcaf15<tm1a(EUCOMM)Hmgu>
- Spred1 (sprouty protein with EVH-1 domain 1, related sequence): Spred1<em1(IMPC)Ccpcz>/Spred1<em1(IMPC)Ccpcz>
- Lrrk1 (leucine-rich repeat kinase 1): Lrrk1<tm1b(KOMP)Wtsi>/Lrrk1<tm1b(KOMP)Wtsi>
- Dnase1l2 (deoxyribonuclease 1-like 2): Dnase1l2<tm1.1(KOMP)Wtsi>/Dnase1l2<tm1.1(KOMP)Wtsi>
- Kat14 (lysine acetyltransferase 14): Kat14<tm1a(KOMP)Wtsi>/Kat14<tm1a(KOMP)Wtsi>; Kat14<tm1a(KOMP)Wtsi>/Kat14<tm1a(KOMP)Wtsi> PMID:24652767
- Ism1 (isthmin 1, angiogenesis inhibitor): Ism1<em1(IMPC)Ccpcz>/Ism1<em1(IMPC)Ccpcz>
- Pak1ip1 (PAK1 interacting protein 1): Pak1ip1<mray>/Pak1ip1<mray> PMID:23935987
- Miga2 (mitoguardin 2): Miga2<tm1a(KOMP)Wtsi>/Miga2<tm1a(KOMP)Wtsi>
- Pitx2 (paired-like homeodomain transcription factor 2): Pitx2<tm1Jfm>/Pitx2<tm1Jfm> PMID:10499585
- Cdon (cell adhesion associated, oncogene regulated): Cdon<tm1Rsk>/Cdon<tm1Rsk> PMID:21183473
- Eps8l3 (EPS8-like 3): Eps8l3<tm1b(KOMP)Mbp>/Eps8l3<tm1b(KOMP)Mbp>
- Setd5 (SET domain containing 5): Setd5<tm1a(EUCOMM)Wtsi>/Setd5<+>
- Pkdcc (protein kinase domain containing, cytoplasmic): Pkdcc<tm1Hssk>/Pkdcc<tm1Hssk> PMID:19097194
- Bmp7 (bone morphogenetic protein 7): Bmp7<tm1.2Dgra>/Bmp7<tm1.2Dgra> PMID:19127565
- Dlx6 (distal-less homeobox 6): Dlx5/Dlx6<tm1Levi>/Dlx5/Dlx6<tm1Levi> PMID:12434331
- Apaf1 (apoptotic peptidase activating factor 1): Apaf1<ytj>/Apaf1<ytj> PMID:23892366
- Satb2 (special AT-rich sequence binding protein 2): Satb2<tm1Rug>/Satb2<tm1Rug> PMID:16751105
- Ybx1 (Y box protein 1): Ybx1<tm1Tuch>/Ybx1<tm1Tuch> PMID:17082189
- Ednra (endothelin receptor type A): Ednra<tm1Ywa>/Ednra<tm1Ywa> PMID:15306564
- Rspo2 (R-spondin 2): Rspo2<tm1Suda>/Rspo2<tm1Suda> PMID:19233133

Further genes annotated to more specific terms (93):
Alx1, am, Arid5b, Arl6, Arsb, Asap1, Bcl11b, Bey, Bmp5, Bnc2, Br, Brd4, can, Chst11, Col2a1, Crebbp, Crkl, Csgalnact1, Ctnnb1, Ctnnbip1, Dkk1, Dlg1, Ednrb, Enam, Esrp1,
Eya1, Fbln1, Fgf18, Fgf9, Fgfr2, Foxc1, Foxf2, frg, Fuz, Gad1, Gas1, Gata3, Gja1, Glg1, Gli2, Gy, Hnrnph2, Hoxa3, Hras, Hyal2, Ifitm5, Jag2, Kcnj13, Kcnj2, Kmt2d,
Lmna, Ltbp1, Memo1, Mir140, Mks1, Mmp14, Mmp2, Mn1, Msx1, Nabp2, Npr2, Otx2, pad, Pax6, Pax7, Pax9, Pfas, Pgap1, Phex, Prdm16, Prickle1, Prrx1, Psph, Ptcra, Rdns,
Rgsc5, Rogdi, sbse, Schip1, Sh3pxd2b, sho, Six1, Slc39a13, Sox11, Sox9, Spry2, Tgfb2, Tiparp, Trp63, Trps1, Zeb1, Zic3, Zic5

Phenotype: abnormal maxilla morphology
any structural anomaly of the upper bony framework of the mouth where the superior teeth are held
Identifier: MP:0000455
Synonyms: abnormal upper jaw morphology
Parent terms: is a abnormal jaw morphology
Child terms with annotated genes: abnormal premaxilla morphology (44); abnormal maxillary shelf morphology (29); absent maxilla (9); small maxilla (69); maxillary cyst (1); maxillary retrognathia (2); abnormal maxillary frontal process morphology (1); abnormal maxillary zygomatic process morphology (6)
